Organism: Macaca mulatta
Source: Gene Ontology annotations
Aspect: biological process
Evidence codes: IEA electronic annotation

Genes annotated directly: involved in, IEA (7):
- USP16 (ubiquitin specific peptidase 16)
- USP10 (ubiquitin specific peptidase 10)
- USP1 (ubiquitin specific peptidase 1)
- BAP1 (BRCA1 associated deubiquitinase 1)
- USP15 (ubiquitin specific peptidase 15)
- USP47 (ubiquitin specific peptidase 47)
- USP9X (ubiquitin specific peptidase 9 X-linked)

GO term: monoubiquitinated protein deubiquitination
The removal of the ubiquitin group from a monoubiquitinated protein.
Identifier: GO:0035520
Synonyms: monoubiquitinated protein deubiquitinylation; monoubiquitinated protein deubiquitylation
Parent terms: is a protein deubiquitination
